spinocerebellar ataxia 6
Rattus norvegicus, Alliance of Genome Resources disease annotations

An autosomal dominant cerebellar ataxia that is characterized by progressive ataxia, has material basis in mutation in the CACNA1A gene.

Identifier: DOID:0050956
Synonyms: SCA6; spinocerebellar ataxia type 6
Parent terms: is a autosomal dominant cerebellar ataxia
Evidence codes: IEA electronic annotation

Associated genes (1):
- Cacna1a (calcium voltage-gated channel subunit alpha1 A): implicated via orthology, IEA based on CACNA1A (Hsa), Cacna1a (Mmu)
